microRNA set: H3F3A
Species: Homo sapiens
Database: miEAA, miRTarBase mature

microRNAs (17):
hsa-miR-4790-3p, hsa-miR-3688-3p, hsa-miR-6124, hsa-miR-6859-3p, hsa-miR-432-3p, hsa-miR-548l, hsa-miR-3148, hsa-miR-1193, hsa-miR-1257, hsa-miR-100-5p, hsa-miR-935, hsa-miR-3606-5p, hsa-miR-34a-5p, hsa-miR-6782-3p, hsa-miR-548n, hsa-miR-192-5p, hsa-miR-6846-3p
